Disease: 46,XY sex reversal 8
Species: Mus musculus
Database: Alliance of Genome Resources disease annotations
Description: A 46 XY sex reversal characterized by an XY karyotype, phenotypically female genitalia and failure to develop secondary sexual characteristics at puberty including menstruation that has material basis in homozygous or compound heterozygous mutation in the AKR1C2 gene on chromosome 10p15.1.
Identifier: DOID:0111773
Synonyms: 46,XY DISORDER OF SEX DEVELOPMENT DUE TO TESTICULAR 17,20-DESMOLASE DEFICIENCY; male pseudohermaphroditism due to deficiency of testicular 17,20-desmolase; SRXY8; TDD
Parent terms: is a autosomal recessive disease; is a 46,XY complete gonadal dysgenesis
Evidence codes: IEA electronic annotation

Associated genes (9):
- Akr1c18 (aldo-keto reductase family 1, member C18): implicated via orthology, IEA based on AKR1C2 (Hsa), AKR1C4 (Hsa)
- Akr1c21 (aldo-keto reductase family 1, member C21): implicated via orthology, IEA based on AKR1C2 (Hsa), AKR1C4 (Hsa)
- Akr1c12 (aldo-keto reductase family 1, member C12): implicated via orthology, IEA based on AKR1C2 (Hsa), AKR1C4 (Hsa)
- Akr1c19 (aldo-keto reductase family 1, member C19): implicated via orthology, IEA based on AKR1C2 (Hsa), AKR1C4 (Hsa)
- Akr1c13 (aldo-keto reductase family 1, member C13): implicated via orthology, IEA based on AKR1C2 (Hsa), AKR1C4 (Hsa)
- Akr1c14 (aldo-keto reductase family 1, member C14): implicated via orthology, IEA based on AKR1C2 (Hsa), AKR1C4 (Hsa)
- Akr1cl (aldo-keto reductase family 1, member C-like): implicated via orthology, IEA based on AKR1C2 (Hsa), AKR1C4 (Hsa)
- Akr1c20 (aldo-keto reductase family 1, member C20): implicated via orthology, IEA based on AKR1C2 (Hsa), AKR1C4 (Hsa)
- Akr1c6 (aldo-keto reductase family 1, member C6): implicated via orthology, IEA based on AKR1C2 (Hsa), AKR1C4 (Hsa)
